Phenotype: Sleep onset rapid eye movement period
Species: Homo sapiens
Database: Human Phenotype Ontology gene annotations
Description: Entering REM sleep immediately upon falling asleep.
Identifier: HP:5200356
Synonyms: Sleep-onset (REM) period; Sleep-onset rapid eye movement (REM) period; SOREMP
Parent terms: is a Abnormal rapid eye movement sleep; is a Abnormal transition from sleep to wakefulness; is a Abnormal sleep architecture

Genes with this phenotype in their diseases (1):
- HCRT (hypocretin neuropeptide precursor): narcolepsy 1 (OMIM:161400, 24/39)
